# actin filament-based movement

Organism: Drosophila melanogaster
Source: Gene Ontology annotations
Aspect: biological process
Evidence codes: IBA biological aspect of ancestor; IC inferred by curator; IDA direct assay; IEA electronic annotation; NAS non-traceable author statement

Movement of organelles or other particles along actin filaments, or sliding of actin filaments past each other, mediated by motor proteins.

Genes annotated directly (11):
- Mlc-c (Myosin light chain cytoplasmic): involved in, IDA PMID:15980429; IC PMID:16917818
- ck (crinkled): involved in, IDA PMID:16585515; IBA; IEA
- Myo95E (Myosin 95E): involved in, IBA
- Myo61F (Myosin 61F): involved in, IBA
- Myo28B1 (Myosin 28B1): involved in, IC PMID:16055438
- Myo31DF (Myosin 31DF): involved in, IBA
- Acam (Androcam): involved in, IC PMID:16790438
- sqh (spaghetti squash): involved in, IC PMID:16917818
- didum (dilute class unconventional myosin): involved in, IDA PMID:15980429
- jar (jaguar): involved in, NAS PMID:1429838; IDA PMID:8202156; IBA
- Cam (Calmodulin): involved in, IDA PMID:15980429

Further genes annotated to more specific terms (24):
- alpha-Cat (alpha Catenin)
- m (miniature)
- Rok (Rho kinase)
- sktl (skittles)
- nyo (nyobe)
- neo (neyo)
- RhoGEF2 (Rho guanine nucleotide exchange factor 2)
- Gprk2 (G protein-coupled receptor kinase 2)
- dia (diaphanous)
- Shrm (Shroom)
- mthl1 (methuselah-like 1)
- Rho1 (Rho1)
- upd1 (unpaired 1)
- Traf4 (TNF-receptor-associated factor 4)
- WASp (WASp)
- fog (folded gastrulation)
- zye (zye)
- tyn (trynity)
- crb (crumbs)
- cta (concertina)
- RhoGAP71E (Rho GTPase activating protein at 71E)
- smog (smog)
- mey (morpheyus)
- dyl (dusky-like)

Identifier: GO:0030048
Parent terms: is a actin filament-based process
Child terms with annotated genes: actin-mediated cell contraction (25)
